Organism: Homo sapiens
Source: Harmonizome dataset GeneRIF Biological Term Annotations
Set type: biological term
Association: gene-biological term associations from literature-supported statements describing functions of genes
Measurement: association by literature curation

Genes (8):
- GSN (gelsolin)
- AXIN1 (axin 1)
- CASR (calcium sensing receptor)
- GNA12 (G protein subunit alpha 12)
- GNA13 (G protein subunit alpha 13)
- FLNA (filamin A)
- TP53 (tumor protein p53)
- GNAI1 (G protein subunit alpha i1)

Set: g12
